Organism: Homo sapiens
Source: SynGO

Annotated genes (4):
- ELAVL4 (ELAV like RNA binding protein 4): PMID 25692578 (cultneuron, confocal, overexpression)
- EEF2K (eukaryotic elongation factor 2 kinase): PMID 20427644 (cultneuron, confocal, wb, rnai, overexpression)
- NGDN (neuroguidin): PMID 22727665 (cultneuron, confocal, wb, rnai)
- TENT2 (terminal nucleotidyltransferase 2): PMID 22727665 (cultneuron, confocal, wb, rnai)

Synaptic term: regulation of translation at postsynapse
GO term: GO:0140245
